Organism: Homo sapiens
Source: Harmonizome dataset DISEASES Text-mining Gene-Disease Association Evidence Scores
Set type: disease
Association: gene-disease associations from automated text-mining of biomedical literature
Measurement: association by text-mining

Genes (23):
DICER1 XPO5 TARBP2 RNASEH2A MIRLET7B TP53 MYOG FGF10 DROSHA KLF6 A2M TP63 FGF19 NRAS WT1 KRAS PIDD1 LYZ HRAS MYOD1 NCAM1 MYCN SHH

Gene list: pleuropulmonary blastoma
A pulmonary blastoma that derives_from the lung or pleural cavity. (Human Disease Ontology, DOID_4769)
